Set: sumatriptan CTD 00007234
Species: Homo sapiens
Database: Enrichr library DSigDB
Set type: genes related to a drug: targets, kinase assay hits, perturbation signatures and literature links
Resource: http://tanlab.ucdenver.edu/DSigDB/DSigDBv1.0/

Genes (12):
- AQP4 (aquaporin 4)
- CALCA (calcitonin related polypeptide alpha)
- HTR1A (5-hydroxytryptamine receptor 1A)
- HTR1B (5-hydroxytryptamine receptor 1B)
- HTR1D (5-hydroxytryptamine receptor 1D)
- HTR1E (5-hydroxytryptamine receptor 1E)
- HTR1F (5-hydroxytryptamine receptor 1F)
- HTR5A (5-hydroxytryptamine receptor 5A)
- HTR6 (5-hydroxytryptamine receptor 6)
- HTR7 (5-hydroxytryptamine receptor 7)
- NR0B2 (nuclear receptor subfamily 0 group B member 2)
- POMC (proopiomelanocortin)
